aspartic-type peptidase activity
Arabidopsis thaliana, Gene Ontology annotations

Catalysis of the hydrolysis of peptide bonds in a polypeptide chain by a mechanism in which a water molecule bound by the side chains of aspartic residues at the active center acts as a nucleophile.

Identifier: GO:0070001
Parent terms: is a peptidase activity
Child terms with annotated genes: aspartic-type endopeptidase activity (77)
Aspect: molecular function
Evidence codes: IDA direct assay

Genes annotated directly (1):
- ASPG1 (Eukaryotic aspartyl protease family protein): enables, IDA PMID:22268147

Further genes annotated to more specific terms (76):
AT3G42550, AT4G04460, AT1G01300, AT1G79720, AT5G37540, PS2, DDI1, AT2G03200, AT2G23945, PCS1, AT5G48430, AT2G28220, AT5G19120, AT5G19100, AT2G42980, UND, PS1, AT1G64830, AT1G44130, AT2G36670, AT1G65240, AT1G08210, SPPL1, AT1G03220, AT5G24820,
SPPL4, AT3G51330, AT5G10770, AT5G07030, SPPL2, AT3G50050, SPP, SPPL5, AT5G22850, AT5G19110, AT3G02740, AT1G03230, AT5G45120, NANA, AT1G05840, AT3G51340, AT4G35880, AT4G22050, AT3G51360, AT1G49050, AT1G69100, AT3G59080, AT2G39710, AT2G28010, AT4G33490,
AT4G30030, AT2G35615, CDR1, AT5G43100, AT4G16563, AT1G77480, AT5G10760, AT2G28030, AT3G54400, AT1G25510, AT1G66180, SPPL3, AT3G52500, AT5G10080, AT1G31450, AT3G20015, AT1G09750, AT2G28040, AT2G28225, AT5G36260, AT2G17760, APA1, AT3G61820, AT1G62290, AT4G30040,
AT3G51350
